# RO4929097

Organism: Homo sapiens
Source: DGIdb

Targets (5):
- NOTCH1 (notch receptor 1): inhibitor, other/unknown; CGI, CancerCommons, MyCancerGenome
- NOTCH2 (notch receptor 2): other/unknown; MyCancerGenome
- NOTCH3 (notch receptor 3): other/unknown; MyCancerGenome
- NOTCH4 (notch receptor 4): other/unknown; MyCancerGenome
- PSEN1 (presenilin 1): inhibitor; GuideToPharmacology
